20599952-Table1
Homo sapiens, Harmonizome dataset GeneSigDB Published Gene Signatures

Study: PMID:20599952
Link: http://genesigdb.org/genesigdb/signaturedetail.jsp?signatureId=20599952-Table1
Set type: PubMedID
Association: gene-PubMedID associations by PubMedID of publication reporting gene signature
Measurement: association by data aggregation

Genes (105):
PTCH1 CCND2 PDGFRA MBP GFPT2 GPR37 CCNB2 KLK6 CDKN3 NES COL5A1 PCSK1 STMN2 TAGLN ATP1B1 SHH ELN COL5A2 COL1A2 EREG GPR17 EFHD1 HGF TF SEPTIN4
ID3 TNFAIP6 ACAN SPON1 CEMIP BDKRB2 DCN JAG1 KRT7 BMP2 VEGFA AREG CXCL8 CLU NGFR TPM1 PROM1 NUSAP1 KIF20A TAC1 CXCL5 MME IGF2 FEZ1 GPNMB
APOD PRC1 ID4 NETO2 RRM2 CXCL2 SULF1 CDC42EP3 FST FGFR2 CDCP1 MOG PCDH9 TMEM158 COL3A1 AMIGO2 PTX3 PRSS23 PTGS1 CCL20 TREM1 ABAT SOD2 SPP1 EDNRA
CXCL6 TUBB4A PIEZO2 THBS1 CXCL3 LAMA2 MAG PLP1 CXCL12 CDH11 TPM2 NKX2-2 BAALC RGS2 SCG5 SLC1A4 PTGDS CXCL1 MFAP5 COL1A1 ITGBL1 S100B GPM6B TNFRSF21 INHBA
ITM2A WNT5A MOBP CCN2 GAP43
